mre-11 (Double-strand break repair protein mre-11)
Caenorhabditis elegans, TransmiR v3, ChIP-seq

Level 1: binding at a predicted promoter (48):
cel-mir-37 cel-mir-8206 cel-mir-1830 cel-mir-52 cel-mir-35 cel-mir-36 cel-mir-246 cel-mir-4927 cel-mir-1820 cel-mir-2216 cel-mir-71 cel-mir-2217b-3 cel-mir-8205 cel-mir-4920 cel-mir-239a cel-mir-243 cel-mir-38 cel-mir-73 cel-mir-5549 cel-mir-41 cel-mir-4932 cel-mir-5595 cel-mir-2 cel-mir-1824 cel-mir-2217b-2
cel-mir-78 cel-mir-2217b-1 cel-mir-34 cel-mir-356a cel-mir-60 cel-mir-2217b-4 cel-mir-354 cel-mir-253 cel-mir-1819 cel-mir-72 cel-mir-2221 cel-mir-74 cel-mir-2207 cel-mir-1832a cel-mir-249 cel-mir-39 cel-mir-40 cel-mir-2953 cel-mir-2218b cel-mir-1828 cel-mir-2218a cel-mir-2212 cel-mir-8200

Level 2: binding at a promoter supported by high-throughput data (7):
- cel-let-7
- cel-mir-235
- cel-mir-392
- cel-mir-4934
- cel-mir-54
- cel-mir-55
- cel-mir-56
